# E2F2 (E2F transcription factor 2)

Organism: Homo sapiens
Source: TransmiR v3, literature

Activated microRNAs (9):
- hsa-mir-18a: PMID 17135249
- hsa-mir-20a: PMID 17135249
- hsa-mir-16: 786-O;OS-RC-2, ChIP; PMID 37300925
- hsa-mir-19a: feedback loop; PMID 17135249
- hsa-mir-25: PMID 26961310
- hsa-mir-92a: PMID 26961310
- hsa-mir-19b-1: feedback loop; PMID 17135249
- hsa-mir-92a-1: PMID 17135249
- hsa-mir-17: feedback loop; PMID 17135249
